brush border membrane (GO:0031526)
Mus musculus, miEAA, GO Annotations indirect mature

microRNAs (120):
- mmu-miR-342-3p
- mmu-miR-379-5p
- mmu-miR-181a-5p
- mmu-miR-1967
- mmu-miR-466c-3p
- mmu-miR-15a-5p
- mmu-miR-1193-5p
- mmu-miR-132-3p
- mmu-miR-324-3p
- mmu-miR-1198-5p
- mmu-miR-3473c
- mmu-miR-546
- mmu-miR-669e-5p
- mmu-miR-203-3p
- mmu-miR-1946a
- mmu-miR-345-3p
- mmu-miR-1903
- mmu-miR-411-5p
- mmu-miR-669b-5p
- mmu-miR-297a-5p
- mmu-miR-466f-3p
- mmu-miR-882
- mmu-miR-1b-5p
- mmu-miR-1195
- mmu-miR-340-5p
- mmu-miR-760-5p
- mmu-miR-136-5p
- mmu-miR-466n-3p
- mmu-miR-10b-5p
- mmu-miR-7a-2-3p
- mmu-miR-466d-3p
- mmu-miR-466p-5p
- mmu-miR-26a-5p
- mmu-miR-7b-5p
- mmu-miR-709
- mmu-miR-129-1-3p
- mmu-miR-323-3p
- mmu-miR-758-3p
- mmu-miR-1187
- mmu-miR-467f
- mmu-miR-665-3p
- mmu-miR-694
- mmu-miR-1839-5p
- mmu-miR-298-5p
- mmu-miR-466l-5p
- mmu-miR-10a-5p
- mmu-miR-133a-3p
- mmu-miR-290a-5p
- mmu-miR-3085-3p
- mmu-miR-329-3p
- mmu-miR-129-2-3p
- mmu-miR-207
- mmu-miR-223-3p
- mmu-miR-876-5p
- mmu-miR-344-3p
- mmu-miR-5125
- mmu-miR-582-5p
- mmu-miR-301b-3p
- mmu-miR-451a
- mmu-miR-339-5p
- mmu-miR-804
- mmu-miR-431-5p
- mmu-miR-5098
- mmu-miR-466l-3p
- mmu-miR-466o-3p
- mmu-miR-3082-5p
- mmu-miR-669f-3p
- mmu-miR-3473a
- mmu-miR-363-5p
- mmu-miR-410-3p
- mmu-miR-297b-3p
- mmu-miR-297b-5p
- mmu-miR-297c-5p
- mmu-miR-377-3p
- mmu-miR-692
- mmu-miR-669m-3p
- mmu-miR-381-3p
- mmu-miR-466a-3p
- mmu-miR-3089-5p
- mmu-miR-185-5p
- mmu-miR-3102-5p
- mmu-miR-466i-3p
- mmu-miR-1264-3p
- mmu-miR-466e-3p
- mmu-miR-1192
- mmu-miR-425-5p
- mmu-miR-9-5p
- mmu-miR-7a-1-3p
- mmu-miR-466e-5p
- mmu-miR-466b-3p
- mmu-miR-539-3p
- mmu-miR-466m-3p
- mmu-miR-212-3p
- mmu-miR-466a-5p
- mmu-miR-1199-5p
- mmu-miR-1942
- mmu-miR-3064-5p
- mmu-miR-124-3p
- mmu-miR-466d-5p
- mmu-miR-344d-3p
- mmu-miR-1843a-3p
- mmu-miR-30e-5p
- mmu-miR-511-3p
- mmu-miR-467g
- mmu-miR-5135
- mmu-miR-344e-3p
- mmu-miR-29a-3p
- mmu-miR-706
- mmu-miR-1952
- mmu-miR-466i-5p
- mmu-miR-466p-3p
- mmu-miR-466k
- mmu-miR-495-3p
- mmu-miR-344c-3p
- mmu-miR-201-5p
- mmu-miR-759
- mmu-miR-34a-5p
- mmu-miR-292a-5p
- mmu-miR-323-5p
- mmu-miR-362-3p
